Gene set: gne
Organism: Homo sapiens
Source: Harmonizome dataset GeneRIF Biological Term Annotations
Set type: biological term
Association: gene-biological term associations from literature-supported statements describing functions of genes
Measurement: association by literature curation
glucosamine (UDP-N-acetyl)-2-epimerase/N-acetylmannosamine kinase. The protein encoded by this gene is a bifunctional enzyme that initiates and regulates the biosynthesis of N-acetylneuraminic acid (NeuAc), a precursor of sialic acids. It is a rate-limiting enzyme in the sialic acid biosynthetic pathway. Sialic acid modification of cell surface molecules is crucial for their function in many biologic processes, including cell adhesion and signal transduction. Differential sialylation of cell surface molecules is also implicated in the tumorigenicity and metastatic behavior of malignant cells. Mutations in this gene are associated with sialuria, autosomal recessive inclusion body myopathy, and Nonaka myopathy. Alternative splicing of this gene results in transcript variants encoding different isoforms. [provided by RefSeq, Jul 2008] (NCBI Entrez Gene Database, 10020)

Genes (9):
CRYBA2 NOS2 GNE CRMP1 NAGK GJD2 ACTN1 CFTR ZBTB16
